# structural constituent of synapse-associated extracellular matrix

Organism: Canis lupus familiaris
Source: Gene Ontology annotations
Aspect: molecular function
Evidence codes: IBA biological aspect of ancestor; IEA electronic annotation

The action of a molecule that contributes to the structural integrity of the extracellular matrix of the perisynaptic space (the extracellular space adjacent to the synapse) and the synaptic cleft.

Genes annotated directly (3):
- HAPLN4 (hyaluronan and proteoglycan link protein 4): enables, IEA
- LAMB1 (laminin subunit beta 1): enables, IEA
- LAMB2 (laminin subunit beta 2): enables, IBA; IEA

Identifier: GO:0150043
Synonyms: extra-synaptic extracellular matrix structural constituent; structural constituent of extra-synaptic extracellular matrix; synapse-associated extracellular matrix structural constituent
Parent terms: is a extracellular matrix structural constituent
